Organism: Homo sapiens
Source: DGIdb

Targets (5):
- PRMT8 (protein arginine methyltransferase 8): inhibitor; GuideToPharmacology
- PRMT1 (protein arginine methyltransferase 1): inhibitor; GuideToPharmacology
- CARM1 (coactivator associated arginine methyltransferase 1): inhibitor; GuideToPharmacology
- PRMT3 (protein arginine methyltransferase 3): inhibitor; GuideToPharmacology
- PRMT6 (protein arginine methyltransferase 6): inhibitor; GuideToPharmacology

Compound: MS023
